Transcription factor: GATA3 (GATA binding protein 3)
Species: Homo sapiens
Database: ChEA3 tissue library, liver
Content: genes co-expressed with the factor in samples of this tissue

Co-expressed genes (300):
TRPS1, PRLR, CTD-2046J7.1, ITIH6, TBC1D9, TNRC18P1, ELAPOR1, GRAMD4P8, PGR, HNRNPA1P14, ERBB4, NKAIN1, RP11-557C9.1, CHCHD3P1, ZNF107, HCAR1, PXDNL, CST9, GPR139, KB-1562D12.2, RP11-124L9.2, RP11-88E18.1, CTD-2008P7.6, RP11-575N15.1, BRIX1P1,
PRR36, EVL, IRX5, THSD4, ESR1, PROB1, SYCP2, RP11-16O13.1, PRR12, SDK2, RAD17P1, WASF5P, TESMIN, DACH1, RGS22, HIVEP3, CASZ1, KLF8, GREB1L, ARHGAP35, ZNF83, PBX1, CELSR1, NHLH2, ZNF610,
LLNLR-304A6.2, CELSR2, TFAP2A, SERTAD4, PHF21B, FAM222B, SPDEF, ZNF138, MNMIP1, ARSG, NUFIP2, BPTF, BCL2, CACNG4, RP11-497H16.5, RIMS1, AC012513.4, ZNF808, GRHL2, LMX1B, HOXB13, RERE, ADCY1, SRGAP1, ARHGEF38,
SLC39A6, PIK3R3, ZNF415P1, MRTFB, EFS, INPP5J, BCAS3, TPSG1, NAALADL2, MTCL2, TMEM212, ZNF92, POTEI, REPS2, SLC35E2B, MED13L, SLC25A39P1, ARHGAP32, VWA2, CFAP54, TEAD2, TANC2, ZNF609, PROM2, GNRHR2,
PRKACB, TTC6, ARFGEF3, ORC4, KDM4B, ZNF91, RP11-486B10.4, MTND2P31, NEDD4, C1QBPP2, AC004813.1, ZMYND8, DNAI1, RP11-115D7.3, ARID2, C4orf36, FTO, CAPN13, HERC2P8, HERC2P5, ABO, CLSTN2, PHF12, ARID1A, ARHGAP40,
DPRXP4, BLTP2, RAB6C, PREX1, ODF2L, TBC1D8B, ASB3, RP11-124L9.1, RP11-311D14.1, MAPT, CBX1P2, TMEM268, NCKAP5, KRTAP4-16, RP11-153M7.3, RP11-1264N5.1, SPC25, ZNF528, IGF1R, PATJ, KMT2D, USP17L19, ZNF766, GSG1, LA16C-431H6.6,
PKNOX2, SUPT6H, AL050303.11, ZNF701, RP11-376N17.4, CACNA2D2, MYO6, ZNF680P1, ZNF827, MLPH, NCOA6, BNIPL, TMEM63C, TRPM4, CRACR2A, ZNF552, OPHN1, INPP4B, XKR9, SEPHS1P1, POLR2J3, KMT2C, CYP4Z2P, ACBD7, CYSLTR1,
RGL2, TIMP3, ZNF587, ANKRD50, RUNX1, NBPF4, ZNF814, RP5-996D20.3, ST6GALNAC2, ARHGAP8, SYTL2, POLN, ZNF836, GUSBP3, ZNF793, SPDYE3, MXRA5, PARP15, SYMPK, PCDHGA5, ASTN2, MYB, VAV3, RASEF, KAT6B,
TRAF4, SPACA6, ADGRV1, ZNF525, PIAS3, CHD6, APPBP2, ZNF473, MTND5P19, COL28A1, SNRNP70, ALDH3B2, TLE3, ANKMY1, SYNE2, MTND5P18, CDKL5, ZNF611, OR4C5, RSKR, EP300, ZNF439, MUC1, GYG2P1, LONRF2,
ZFHX2, TULP4, MAST2, MIPOL1, NBPF6, LRGUK, AC017081.1, AC017081.3, SIPA1L3, RP11-98J23.1, FGF7P1, CMYA5, RP11-269G24.8, HNRNPA3P11, KLHL33, AFF3, ALMS1, WDPCP, GARIN3P1, SARM1, PTGES, TCTN1, NSD3, MED13, SLC9A4,
RP11-216M21.1, TPO, ZNF736, FAM241A, ZNF440, HLA-V, ZNF43, RP11-1396O13.1, POTEKP, RP5-981L23.2, PROCA1, KIAA1217, FAM227A, AL136097.1, SPEN, RP11-436M15.1, ZNF135, ZNF431, PCDHGB1, PDZD2, FAM27E2, CTPS2, MUC16, TCEAL3, AL023875.1,
ZNF347, FSIP1, FOXA1, IKBKB, SPDYE16, ZNF436, MTND5P24, FRYL, CEP126, RP11-345P4.6, GALNT6, PPM1D, GAMTP2, RP11-346M5.1, CA12, PCDHGB8P, FBXL20, AL121578.5, PRDM2, CCNG2, NUTM2B, GOSR1, TMTC2, ZNF98, BCAS1
